Transcription factor: MXD4 (MAX dimerization protein 4)
Species: Homo sapiens
Database: DoRothEA, low-confidence levels D and E
Confidence scale: A (highest, curated) to E (lowest, predicted from motifs or co-expression)

Confidence E, positive mode of regulation (611):
AAAS, AAGAB, ABCA2, ABCA3, ABCC10, ABCD1, ABCE1, ABCF1, ABHD1, ABHD14A, ABHD15, ABHD8, ABTB1, ACACB, ACAP3, ACOX2, ACTR3, ADAMTS13, ADCK5, ADD1, ADRA2B, AGAP3, AKT1S1, ALAS1, ALDH16A1,
AMDHD2, ANKRD13D, ANKS1A, ANKS3, ANO8, AP2A2, ARAP1, ARF4, ARHGAP33, ARHGAP45, ARL8B, ARVCF, ASB13, ASCC3, ASPSCR1, ATG13, ATG9A, ATOH8, ATOSB, ATP5IF1, ATP7B, AVPR2, B3GALT4, B4GAT1, BAIAP2L2,
BLOC1S1, BMF, BRD3OS, BRIX1, BTBD2, BTBD6, BTG3, BZW1, BZW2, C14orf132, C16orf86, C1orf35, C1QTNF6, C20orf204, C20orf96, C21orf58, C22orf46P, C2CD2, C2orf81, C8orf82, CABIN1, CABP1, CACFD1, CAPS, CASTOR1,
CBLN3, CBX7, CCDC102A, CCDC159, CCDC183, CCDC24, CCDC92, CCND3, CCT2, CCT5, CCT6A, CCT8, CD99, CD99L2, CDAN1, CDIPT, CDKN1C, CEBPZ, CEP89, CFAP410, CFAP44, CHADL, CHST12, CIRBP, CLASP1,
CLDN9, CLTCL1, CMSS1, CNNM3, CNPY3, COQ10A, CORO1B, CPNE2, CROCC, CRTC1, CTBP1, CTDSP1, CTDSP2, CTDSPL, CTSF, CUL7, CYB561A3, CYB561D1, CYCS, DBNL, DCAF13, DDX10, DDX21, DEAF1, DENND6B,
DGCR6, DGKZ, DHRS12, DIPK1B, DKC1, DMPK, DNAJB2, DNAJC25, DNAJC4, DNTTIP2, DOK4, DPM1, DTX3, DTYMK, DYNC2I2, DYRK1B, ECHDC2, EDC3, EGLN2, EHMT2, EIF2S1, EIF3I, EIF3J, EIF3M, EIF4A3,
EIF4E, ELN, ENDOV, ENKD1, ENO1, EPHB6, ESF1, ETF1, ETS2, EZH1, FAAP20, FAM111A, FAM117A, FAM229A, FAM234A, FAM53B, FAM78A, FARSB, FASTK, FASTKD2, FAXDC2, FBRSL1, FBXL6, FBXL8, FBXL9P,
FBXO44, FBXW5, FCGRT, FRAT1, FRAT2, FUZ, FZD4, GAA, GALNS, GALT, GARS1, GART, GAS2L1, GAS6, GATA2, GFM1, GHDC, GIGYF1, GLI4, GMPS, GNG7, GNL2, GNL3, GNPTG, GPAA1,
GPATCH4, GPER1, GPIHBP1, GPR137, GPR153, GPS1, GTPBP4, HAT1, HDAC11, HDAC2, HDAC6, HECTD4, HEXD, HIC2, HIVEP2, HMG20B, HNRNPH2, HNRNPR, HPRT1, HSD17B1, HSPA5, HSPA9, HVCN1, IDH3A, IFFO1,
IGFALS, IL17RC, IMPDH1, INF2, ING4, INPP5E, INPP5K, INPPL1, INTS1, IP6K2, IQCE, IQSEC1, IQSEC2, IRF4, ITGB5, ITPKB, JADE2, JMJD8, JOSD2, KDM4B, KHDC1, KLC4, KLF15, KLHDC3, KLHDC9,
KLHL36, LAMB2, LASP1, LDB1, LDHA, LDLRAP1, LIME1, LMF1, LMF2, LRP3, LRRC14, LRRC27, LRRC3, LRRC45, LRRC56, LRRC75B, LSS, MADCAM1, MAEA, MAF1, MAN1B1, MAN2B2, MAP3K11, MAP3K3, MAP3K6,
MAP4K2, MAPK6, MAPRE1, MARCHF2, MARCHF8, MARCHF9, MAST3, MAVS, MAZ, MBD3, MBD6, MBTPS1, MEGF6, MEGF8, MFNG, MGAT4B, MIB2, MIGA2, MIMS1, MINDY1, MLYCD, MMP28, MPST, MRI1, MS4A4E,
MTIF3, MVB12B, NAA15, NAA60, NAF1, NAGPA, NAMPT, NATD1, NCKAP5L, NEIL1, NELFB, NFKB1, NFKBIL1, NFRKB, NHERF2, NHLRC4, NICN1, NIFK, NISCH, NME3, NOL10, NOLC1, NOP58, NOTCH4, NPIPA3,
NPM1, NPRL3, NRBP2, NRG2, NT5M, NTAN1, NUCLEOLIN, NUDCD1, NUDT16L1, NUFIP1, NUMA1, NUMBL, NUP98, NYAP1, NYNRIN, OBSL1, ODC1, OGFOD1, OPRL1, ORAI3, OSBPL5, OSBPL7, OSGEPL1, PA2G4, PACS2,
PAICS, PAK1IP1, PAPLN, PATZ1, PCMTD2, PCNT, PCTP, PDIA3, PDK2, PDLIM2, PEAR1, PFDN2, PGK1, PGM2, PGPEP1, PHYHD1, PICK1, PIEZO1, PIGQ, PIK3IP1, PIN1, PINK1, PINX1, PIP4K2B, PKD1,
PKN1, PLA2G6, PLCG1, PLD3, PLEKHG5, PLXNA3, PLXNB2, PNO1, PNPLA6, PNPLA7, POMT1, PPM1M, PPME1, PPOX, PPP1R16A, PPP1R16B, PPP1R26, PPP2CA, PPP2R5D, PPT2, PPTC7, PRDM11, PRICKLE4, PRMT2, PROCA1,
PRPS1, PRR12, PRR14, PRRT1, PRRT3, PRX, PTH1R, PTMA, PTOV1, PTP4A1, PTPN18, PTPRS, PUM3, PYGO2, PYROXD2, RAB10, RAB11FIP3, RAB21, RAB40B, RABL6, RAC3, RAD23B, RANBP10, RAPGEF3, RARG,
RASGRP2, RBM4B, RECQL4, RERE, RETREG3, RFNG, RFTN2, RGL2, RGS11, RIPOR1, RNASEH2C, RNF215, RNPEPL1, RPF2, RRAS, RRP15, RRS1, RUSC1, RXRA, S100PBP, SAC3D1, SARM1, SAXO6, SCNN1D, SCRIB,
SDC4, SEMA6C, SEPTIN4, SERBP1, SESN1, SESN3, SET, SH2B1, SH3BP5L, SH3GLB2, SHARPIN, SHKBP1, SIGIRR, SINHCAF, SIX5, SLC16A1, SLC25A32, SLC25A42, SLC25A5, SLC27A1, SLC27A3, SLC35E2B, SLC38A10, SLC4A3, SLC71A1,
SLC7A1, SMARCD2, SNPH, SNRNP35, SNRPD1, SORBS3, SOX12, SOX13, SPHK2, SPSB3, SRFBP1, SRP54, SSBP4, SSPOP, STARD3, STK11, STK11IP, STX10, TAB1, TADA3, TAF1C, TAF8, TAL1, TANGO2, TAOK2,
TARBP2, TARS1, TAS1R3, TBC1D13, TBC1D16, TBC1D17, TCEA2, TECPR1, TEPSIN, TFDP2, TGFB2, THAP8, THRA, TJAP1, TK2, TLE1, TLE2, TLN2, TMEM106C, TMEM129, TMEM143, TMEM175, TMEM184B, TMEM185A, TMEM204,
TMEM219, TMEM240, TMEM44, TMEM86B, TMEM91, TMEM94, TMUB2, TNFRSF25, TNFSF12, TNK2, TNRC18, TNS2, TNS3, TOM1L2, TONSL, TOR2A, TOR4A, TP53I13, TPCN1, TPRN, TRAF3IP2, TRIM41, TSC1, TSC2, TSC22D4,
TSNARE1, TSR1, TSR3, TXNRD2, TYSND1, UBE2J2, UCK1, ULK1, UNG, UNKL, URGCP, USF2, USHBP1, UTP14A, UTP4, VDAC1, VPS26B, VPS28, VPS51, VPS9D1, VSIG10, WBP1, WDR13, WDR24, WDR3,
WDR43, WDR45, WDR59, WDR83, WDTC1, WFIKKN1, WIPI2, XKR8, YARS1, YME1L1, YPEL3, YWHAG, YWHAZ, ZBTB22, ZBTB46, ZC3H7B, ZDHHC18, ZDHHC8, ZER1, ZFTRAF1, ZFYVE19, ZFYVE21, ZNF205, ZNF219, ZNF362,
ZNF414, ZNF517, ZNF524, ZNF580, ZNF581, ZNF599, ZNF652, ZNF688, ZNF740, ZNF775, ZNF862
